Organism: Candida tropicalis MYA-3404
Source: Gene Ontology annotations
Aspect: molecular function
Evidence codes: IEA electronic annotation

Genes annotated directly: enables, IEA (6):
CTRG_00157 CTRG_00161 CTRG_01009 CTRG_05182 PRB1 SLA1

Further genes annotated to more specific terms (6):
- GPD1 (glycerol-3-phosphate dehydrogenase (NAD(+)))
- GCN2 (serine/threonine-protein kinase)
- TBF1 (Tbf1p)
- TIP20 (Tip20p)
- MGE1 (Mge1p)
- GPD2 (Gpd2p)

GO term: identical protein binding
Binding to an identical protein or proteins.
Identifier: GO:0042802
Synonyms: isoform-specific homophilic binding
Parent terms: is a protein binding
Child terms with annotated genes: protein homodimerization activity (6)
